Phenotype: decreased white fat cell size
Species: Rattus norvegicus
Database: Rat Genome Database, Mammalian Phenotype annotations
Description: reduction in the size of fat cells with light coloration and few mitochondria
Identifier: MP:0009133
Synonyms: decreased white adipocyte size; decreased white lipocyte size; reduced white adipocyte size; reduced white fate cell size; reduced white lipocyte size; white adipocyte hypotrophy
Parent terms: is a abnormal white fat cell size; is a decreased fat cell size

Genes whose perturbation gives this phenotype (1):
- Pmch (pro-melanin-concentrating hormone): PMID:23555928
